oral mucosa leukoplakia
Saccharomyces cerevisiae S288C, Alliance of Genome Resources disease annotations

A mouth disease that is characterized by a white patch or plaque that develops in the oral cavity and is strongly associated with smoking.

Identifier: DOID:9655
Synonyms: Keratosis, Oral; mouth mucous membrane leukoplakia; Oral Leukokeratoses; Oral Leukokeratosis; Oral Leukoplakia; Oral Leukoplakias
Parent terms: is a mouth disease; is a Leukoplakia; is a Mouth Neoplasms
Evidence codes: IEA electronic annotation

Associated genes (5):
- GTT2 (glutathione transferase GTT2): implicated via orthology, IEA based on GSTT1 (Hsa)
- HTA1 (histone H2A): marker via orthology, IEA based on H2AX (Hsa)
- HTA2 (histone H2A): marker via orthology, IEA based on H2AX (Hsa)
- RAD3 (TFIIH/NER complex ATP-dependent 5'-3' DNA helicase subunit RAD3): implicated via orthology, IEA based on ERCC2 (Hsa)
- TEL1 (DNA-binding protein kinase TEL1): marker via orthology, IEA based on ATM (Hsa)
